PMC5484972-main.nxml--MAX MAX
Homo sapiens, Enrichr library Rummagene transcription factors

Study: PMC5484972
Set type: gene sets mined from supplementary tables of open-access papers
Resource: https://rummagene.com/

Genes (182):
HAX1, COPE, PPP2R1A, TLN1, DHRS1, LMAN1, TOR1AIP2, NDFIP1, NFIX, JAGN1, STX4, RANBP9, STT3A, DCTN4, DAP, TMED10, CR1L, DDOST, PDZD11, HNRNPUL2, ACO2, ATP6V0D1, NCOA4, UGP2, CLN5,
PPT1, ATL3, ADIPOR1, ATP6AP1, VPS28, CUTA, NFE2L1, RAP2A, ZYX, IQGAP1, UBR5, EMC3, SLC71A1, HSP90B1, LGALS9B, PDIA4, IFT20, IFITM2, MAT2A, RHOB, COPA, USP16, HSP90B2P, ITFG1, RAB9A,
DNAJA1, CCNDBP1, EIF4EBP2, ATP1A1, USP8, KCMF1, HIPK1, LAMP1, FADS1, ATP6V0E1, CAPNS1, MAX, EIF4ENIF1, ATP6V1A, IRF2BP2, STX5, LIMS1, TMED2, BRD7, YWHAG, KDELR2, ATP2A2, MEF2A, TECR, EMC4,
TCF25, CR1, TMBIM6, CLIP1, GOLGA4, ELOVL5, EMC7, HADHA, KMT2E, SAR1B, CTSA, STT3B, LGALS9C, ESYT1, AKAP12, CSNK1G2, SMDT1, ARHGAP1, ACAA2, DNAJB11, CTSB, ERP29, HADHB, LAMTOR5, LIMA1,
CCDC47, SERINC1, RTN3, SRPRA, MAPK3, ASAH1, TMOD3, S100A11, ARL8B, ETFA, VPS25, SAR1A, ARF4, BAG1, RNH1, KIF1B, MYL12A, ERGIC3, CALM1, EGLN1, TUBB4B, CAST, GANAB, FBXO22, NCSTN,
SWI5, HDLBP, IFITM3, COPG1, PSMC5, AP2B1, DAZAP2, CIRSR, LGALS9, DPP8, TAGLN2, ZNF106, PLXNB2, CCNT1, CTDSP2, NISCH, CD47, CTNNB1, STAU1, CRIPT, ACTN4, ADD1, BCAP31, ARHGDIA, GORASP2,
SNAPIN, EP300, BAG6, FAM114A1, SIRT2, PTPRS, ELK4, PHLDA1, RCN1, UBXN4, GRN, CHTOP, MYL12B, TRAPPC6B, REEP5, DEGS1, NBR1, ANO6, HECTD1, TM9SF2, CTSD, AHCYL1, TAOK1, MLF2, CHMP2A,
TXNDC5, ATP1B3, DCTN6, VGLL4, KLF6, ZMIZ1, CD164
